# PMC4536747-elife07125s003.xls-Upstream Regulators UP 1 5-Fold-2000-2015 QIAGEN All Rights Reserved

Organism: Homo sapiens
Source: Enrichr library Rummagene signatures
Set type: gene sets mined from supplementary tables of open-access papers
Resource: https://rummagene.com/

Labelled up (279):
ADM, AGT, AKT3, ALB, AMER1, APC, APLN, AR, ATG5, ATG7, BCL6, BCL6B, BECN1, BMP7, BRD2, C3, CALR, CCL2, CCL5, CCN2, CCN5, CCNK, CCR2, CD24, CD40,
CDH1, CDKN1A, CDX2, CEBPA, CHI3L1, CHRNA3, CIP2A, CLCA2, CLDN7, CNOT7, COL18A1, CRTC1, CSF1, CSF2, CSH1, CSH2, CSHL1, CTNNB1, CXCL12, CYBB, CYP2E1, DAB2IP, DAXX, DEF6, DICER1,
DNAJB6, E2F1, EBI3, EGF, EGR1, EHF, EIF2AK2, ELANE, ELAVL1, ELF3, ELF4, ENTPD5, EPAS1, ERBB2, ERN1, ESR1, ETV5, F10, FANCC, FBN1, FES, FGF2, FGF21, FGF7, FGFR2,
FOXA1, FOXA2, FOXO1, FOXO3, FOXP1, FZD8, GAPDH, GH1, GH2, GLI1, GLIPR2, GRHL2, HAS2, HDAC1, HDAC6, HGF, HIF1A, HLX, HMGB1, HNF1A, HNF4A, HNRNPA2B1, HSF1, HSP90AA1, HSP90AA4P,
HSPA5, HTATIP2, HTR7, IDH1, IDH2, IFNA1, IFNA10, IFNA13, IFNA14, IFNA16, IFNA17, IFNA2, IFNA21, IFNA4, IFNA5, IFNA6, IFNA7, IFNA8, IFNAR2, IFNB1, IFNG, IFNL1, IFNL2, IFNL3, IFT57,
IGF1, IGF1R, IL10, IL13, IL15, IL1B, IL1RN, IL21, IL27, IL33, IL4, IL6, IRF1, IRF2, IRF8, ITGAL, ITGB2, JAK1, JUN, KCNN4, KDM5B, KLF11, KRAS, L1CAM, LCK,
LGALS1, LGALS3, LIPE, LOXL2, MAD2L2, MAP2K1, MAP3K7, MAPK1, MAPK7, MAPK9, MCAM, MDM2, MIA, MITF, MNT, MS4A1, MYB, MYOC, NEDD9, NEUROG1, NFIX, NFKB1, NFYA, NLRC5, NOX4,
NR3C1, NR3C2, NRXN1, NUPR1, OGA, PAF1, PBX1, PDGFRA, PDGFRB, PDLIM2, PDX1, PGR, PIK3R1, PLAA, PLAUR, PLCD1, PML, PPARA, PPARG, PPP2CA, PRDM1, PRKAR1A, PRKCA, PRKCD, PRKCE,
PRKRA, PSMD4, PTGES, PTGS2, PURA, RARA, RELA, RFX5, RFXANK, RFXAP, ROCK1, RUNX1, RUNX3, RXRG, S100A4, SATB1, SBDS, SERPINB2, SF1, SFRP4, SIN3A, SIN3B, SIRT1, SLC29A1, SMAD1,
SMAD3, SMAD7, SMARCA4, SMARCD3, SMC3, SOCS1, SOX11, SOX9, SP1, SP3, SPDEF, SPI1, SPP1, SREBF1, SREBF2, SRF, STAT1, STAT3, SUPT16H, SYVN1, TAB1, TAC4, TARBP2, TBXT, TCF4,
TGFB1, TGFB2, TGFBR2, TGM2, TLR3, TNF, TNFSF10, TNFSF11, TP53, TP63, TP73, TREM1, TSC22D3, TWIST1, TWIST2, UGCG, ULK1, USF1, UXT, VDR, VIPAS39, XAF1, YAP1, YY1, ZAP70,
ZBTB7A, ZBTB7B, ZNF148, ZNF652

Study: PMC4536747
